Gene list: BLOOD PLATELET
Species: Homo sapiens
Database: Enrichr library TISSUES Experimental 2025
Set type: genes or proteins expressed in a tissue or cell type
Resource: https://tissues.jensenlab.org/Search

Genes (846):
AARS1, ABCC1, ABCC3, ABCC4, ABCC6, ABHD16A, ABLIM1, ACADM, ACADVL, ACBD3, ACLY, ACO1, ACO2, ACOD1, ACSL4, ACSS1, ACTBL2, ACTN1, ACTN2, ACTN4, ACTR1B, ADAM10, ADH5, AGL, AGPS,
AHCYL2, AIFM1, AK2, AK3, AKR1A1, AKR1B1, AKR1B15, ALAD, ALDH16A1, ALDOB, ALDOC, ALOX12, AMPD2, AMPH, ANK1, ANK2, ANK3, ANKRD54, ANO6, ANXA1, ANXA11, ANXA13, ANXA2, ANXA3, ANXA5,
ANXA6, AP1B1, AP1G1, AP1M1, AP1M2, AP2A1, AP2A2, AP2B1, AP2M1, AP3D1, APBB1, APEH, APOB, APOBR, APPL1, APPL2, APRT, ARAP1, ARAP3, ARCN1, ARFGEF1, ARHGAP1, ARHGAP10, ARHGAP18, ARHGAP28,
ARHGAP4, ARHGAP42, ARHGAP45, ARHGAP6, ARHGDIA, ARHGDIB, ARHGEF12, ARHGEF2, ARL6IP1, ARL8B, ARPC2, ARPC5, ASAP1, ASAP2, ASL, ATIC, ATL3, ATP2A2, ATP2A3, ATP5F1A, ATP5F1B, ATP5F1C, ATP5PB, ATP5PD, ATP6V0A1,
ATP6V0A2, ATP6V0A4, ATP6V1A, ATP8A2, ATP8B2, ATP8B4, BAG6, BIN1, BIN2, BLVRA, BTK, C3, C4A, CA2, CAB39, CACNA1E, CALCOCO1, CALD1, CALR, CAMK1, CAMK1D, CAND1, CANX, CAP1, CAPN1,
CAPNS1, CARD11, CASP3, CASS4, CAVIN2, CCDC149, CCDC181, CCT2, CCT3, CCT4, CCT5, CCT6A, CCT6B, CCT7, CCT8, CD2AP, CD36, CD84, CENPI, CEP170, CFAP36, CFL2, CKAP5, CLIP1, CLTC,
CLU, CNDP2, CNGB1, CNN2, CNN3, CNST, COPA, COPB1, COPB2, COPG1, COPG2, COPS2, COPS4, COPS5, CORO1A, CORO1B, CORO1C, CORO6, CPT2, CRACD, CREB1, CREM, CRKL, CRLF3, CS,
CSE1L, CTPS1, CTTN, CUL2, CUL3, CYFIP1, CYFIP2, DAAM1, DAAM2, DAPP1, DARS1, DBN1, DCTN1, DCTN2, DDB1, DDI1, DDOST, DDX1, DDX19A, DDX3X, DDX4, DECR1, DENND3, DERA, DHX8,
DIAPH1, DMD, DMTN, DNAJC3, DNM1, DNM1L, DNM2, DNM3, DOCK5, DOK1, DSPP, DSTN, DTD1, DTNB, DYNC1H1, ECE1, ECH1, EEA1, EEF2, EFTUD2, EHD1, EHD2, EHD3, EHD4, EIF2B1,
EIF2S1, EIF2S3, EIF2S3B, EIF3A, EIF3B, EIF3C, EIF3CL, EIF3E, EIF3L, EIF4A1, EIF4A2, EIF4G1, EIF4G2, EIF4G3, EMILIN1, ENDOD1, ENO1, ENO2, ENPP1, EPB42, EPS15, EPS15L1, EPX, ERAP1, ERP44,
ESYT1, ESYT2, ETF1, ETFA, EXOC3, EXOC3L4, EXOC4, EZR, F11R, F13A1, F5, FAH, FAM114A2, FARSB, FASN, FBF1, FBXO28, FERMT3, FGA, FGB, FGG, FHOD1, FIGNL1, FKBP15, FLII,
FLNA, FLNB, FLNC, FLOT1, FLOT2, FN1, FN3K, FNBP1L, FNIP1, FYB1, GANAB, GAPVD1, GARS1, GART, GBE1, GCDH, GDI1, GDI2, GIT1, GIT2, GLOD4, GLRX3, GLYAT, GNA12, GNA13,
GOLT1A, GOT2, GP1BA, GP5, GPD2, GPS1, GRAP2, GRHPR, GRIPAP1, GRK2, GSN, GSR, GSTM2, GSTM3, GSTO1, GTF2H4, GTPBP2, GUCY1B1, H2BC12, H2BC14, H2BC15, H2BC18, H2BC4, H2BC5, H2BC9,
HADH, HADHA, HADHB, HARS1, HBA1, HBA2, HBZ, HCLS1, HDAC1, HDAC2, HECTD3, HNRNPK, HRNR, HSD17B10, HSD17B12, HSD17B4, HSP90AA1, HSP90AB1, HSP90B1, HSPA4, HSPA5, HSPA9, HSPB1, HSPD1, HUWE1,
HYOU1, IDH1, IDH2, ILK, IMMT, IMPA1, INF2, INPP4B, INPP5B, INPPL1, IPO5, IPO7, IQGAP1, IQGAP2, IRAG1, IRAG2, IRF7, ITGA2, ITGA2B, ITGA6, ITGB1, ITGB5, ITPR1, ITPR2, ITPR3,
IVD, KIF16B, KIF5B, KIN, KLC1, KLC3, KPNB1, KRT1, KRT10, KRT12, KRT13, KRT14, KRT15, KRT16, KRT17, KRT18, KRT2, KRT222, KRT24, KRT25, KRT26, KRT27, KRT28, KRT3, KRT31,
KRT32, KRT33B, KRT35, KRT36, KRT37, KRT38, KRT4, KRT5, KRT6A, KRT6B, KRT6C, KRT72, KRT77, KRT79, KRT84, KRT9, KTN1, LAMC1, LAMC3, LAP3, LARS1, LCP2, LDHA, LDHAL6B, LDHD,
LDLR, LETM1, LMAN1, LMAN2, LMNA, LMNB1, LOC112694756, LRBA, LRRC47, LRRC49, LRRC57, LTA4H, LTBP1, LTF, LZTFL1, MACF1, MAGED1, MANBA, MAP4K4, MAPK8IP3, MARS1, MAVS, MCU, MDH2, MED12,
MED12L, MFAP3, MFAP3L, MINK1, MLEC, MMAA, MMP1, MMP9, MMRN1, MNDA, MPO, MPRIP, MPST, MSN, MTHFD1, MTM1, MTMR12, MTNR1A, MUSTN1, MVP, MXRA7, MYH10, MYH9, MYLK, MYO18A,
MYO9B, NAE1, NAP1L1, NAP1L4, NAPRT, NARS1, NBEAL1, NBEAL2, NCF1, NCK2, NCKAP1, NCKAP1L, NCKIPSD, NDUFA9, NDUFS1, NDUFV1, NEFH, NEXN, NHERF1, NHERF4, NHLRC2, NID1, NID2, NIT2, NKTR,
NME2, NNT, NPEPPS, NPPC, NRM, NUCB2, NUDC, OLA1, OXCT1, OXCT2, P4HB, PA2G4, PACSIN2, PAFAH1B1, PAICS, PARK7, PCMT1, PCYOX1L, PDCD6IP, PDE3A, PDE3B, PDE5A, PDIA3, PDIA4, PDIA5,
PDIA6, PDLIM5, PFKL, PFKM, PFKP, PGK1, PGK2, PGM1, PGM2, PHB1, PHB2, PICALM, PIEZO2, PITPNA, PITPNB, PKHD1L1, PKM, PLA2G4A, PLAA, PLCB2, PLCB3, PLCG2, PLD3, PLEC, PLEK,
PLEKHH3, PLG, PLIN3, PLS3, PLVAP, PMVK, PPA2, PPCS, PPIA, PPIAL4A, PPIAL4G, PPIB, PPIC, PPID, PPIE, PPIH, PPM1F, PPP1CA, PPP1R12A, PPP1R12C, PPP1R7, PPP1R9A, PPP3CB, PPP6C, PPP6R3,
PRDX1, PRKAA1, PRKAA2, PRKACB, PRKAR1A, PRKAR1B, PRKCA, PRKCB, PRKCD, PRKCQ, PRKCSH, PROS1, PRPSAP2, PRUNE1, PSMB2, PSMC1, PSMC2, PSMC3, PSMC4, PSMD1, PSMD11, PSMD12, PSMD13, PSMD2, PSMD3,
PSMD5, PSMD6, PSME2, PSPC1, PSTPIP2, PTGS1, PTGS2, PTPN1, PTPN11, PTPN12, PTPN6, PTPRA, PTPRC, PTPRE, PTPRJ, PYGB, PYGL, PYGM, QARS1, RAB11A, RAB14, RAB21, RAB25, RAB26, RAB29,
RAB2B, RAB32, RAB3GAP2, RAB8A, RABEP1, RABGAP1, RAD50, RANBP2, RAP1A, RARS1, RASA3, RASGRP2, RDH11, RDX, RENBP, RFX7, RIPOR3, RNASEH1, ROCK1, ROCK2, RPN1, RPN2, RRAS, RRBP1, RTN1,
RUFY1, RUVBL1, RUVBL2, SAMHD1, SARS1, SCO2, SCP2D1, SDHA, SEC23A, SELENOP, SEPTIN10, SEPTIN11, SEPTIN2, SEPTIN6, SEPTIN8, SERPINA1, SERPINE1, SERPINH1, SHMT2, SIX5, SKAP2, SLC12A1, SLC25A3, SLC27A4, SLC4A1,
SLFN14, SLK, SLMAP, SMARCE1, SMC3, SMTN, SNAP23, SNAP29, SNX1, SNX2, SOD2, SPAG9, SPARC, SPATA17, SPCS2, SPECC1, SPTA1, SPTAN1, SPTB, SPTBN1, SPTBN2, SPTBN4, SQOR, SREBF1, SREBF2,
SRFBP1, STAT3, STAT5A, STAT5B, STAT6, STIM1, STIP1, STK10, STK38, STK38L, STK4, STON2, STRN, STT3A, STT3B, STX11, STXBP2, STXBP3, SUCLA2, SYK, SYNGAP1, SYTL4, TAC4, TAF1B, TAGLN2,
TALDO1, TANGO2, TAOK1, TAOK2, TAOK3, TARS1, TARS3, TBC1D13, TBXAS1, TC2N, TCP1, TF, TGFB1I1, THBS1, TJP1, TJP2, TKFC, TKT, TLN1, TLN2, TLR9, TMC1, TMEM43, TMEM63A, TMUB2,
TMX3, TNIK, TNPO1, TNPO2, TOMM70, TOR4A, TOX4, TPI1, TPM2, TPM4, TPP2, TRAPPC5, TRIM58, TRIP10, TRPC3, TRPC6, TRPC7, TTC27, TTLL12, TUBA1A, TUBB, TUBB2B, TUBB4A, TUBB4B, TUBB6,
TUBB8, TUBB8B, TUFM, TWF2, TXNIP, TXNL1, TXNRD1, UBA1, UBA6, UBA7, UBASH3B, UBE2O, UBL3, UBR4, UFL1, UGGT1, UGGT2, UNC45A, UPF1, UQCRC1, UQCRC2, URI1, USO1, USP13, USP14,
USP24, USP47, USP5, USP9X, UTRN, VARS1, VASP, VAV1, VAV3, VCL, VCP, VDAC1, VDAC2, VPS13A, VPS13C, VPS33B, VPS35, VPS45, VPS4B, VPS72, VWA5A, VWF, WARS1, WAS, WDFY3,
WDR1, WDR35, WDR44, WIPF1, WNT8B, XPNPEP1, XPO7, XRN2, YARS1, YWHAB, YWHAE, YWHAG, YWHAH, YWHAQ, YWHAZ, ZMPSTE24, ZNF260, ZNF559, ZSCAN12, ZYX, ZZEF1
